Gene list: CLASSICAL PAPPILARY THYROID CARCINOMA MUTANT
Species: Homo sapiens
Database: Enrichr library Enrichr Users Contributed Lists 2020
Set type: gene lists contributed by users
Resource: https://maayanlab.cloud/Enrichr

Genes (581):
ABCC3, ABTB2, ACP5, ACSL5, ACTN1, ADAM12, ADAMTS9, ADAP2, ADGRE2, ADGRE5, ADGRF1, ADM, ADORA1, ADTRP, AGR2, AHNAK2, AHR, AIF1, ALDH1A3, ALDH3B1, ALOX15B, ALOX5, ALOX5AP, AMIGO2, ANGPTL4,
ANLN, ANPEP, ANXA1, APOC1, APOE, AQP3, AQP5, AREG, ARHGAP36, ARHGDIB, ARX, ATP10A, B3GNT3, B3GNT7, BASP1, BAZ1A, BCAT1, BCL2A1, BCL2L1, BEAN1, BHLHE40, BICD1, BID, BUB1B, C1QA,
C1QB, C1QC, C2CD4A, C3, C3AR1, C5AR1, CA2, CAMK2N1, CAPN3, CBLN1, CCL15, CCL17, CCL18, CCL2, CCL20, CCL22, CCL23, CCL3, CCL3L1, CCL3L3, CCND1, CCNE2, CCR1, CD109, CD163,
CD207, CD300A, CD300LF, CD55, CD84, CD86, CDC42EP1, CDC42EP3, CDH11, CDH3, CDH6, CDKN1A, CDKN2A, CDKN2B, CDSN, CEACAM1, CEACAM5, CEACAM6, CEACAM7, CEMIP, CENPK, CENPU, CFB, CFI, CH25H,
CHI3L1, CHIT1, CHST2, CITED1, CKLF, CKS2, CLDN1, CLDN10, CLDN16, CLEC4A, CLEC5A, CMTM3, COL11A1, COL13A1, COL1A1, COL1A2, COL8A1, COL8A2, COMP, CORO1C, CPM, CPNE4, CRACR2A, CRLF1, CST6,
CSTA, CTHRC1, CTSC, CTSE, CTSH, CTSS, CTXN1, CX3CL1, CXCL1, CXCL14, CXCL16, CXCL17, CXCL2, CXCL3, CXCL5, CXCL6, CYBB, CYP1B1, DCSTAMP, DDB2, DENND1A, DEPDC1B, DGKH, DLC1, DLGAP5,
DOCK10, DPP4, DPY19L1, DPYSL3, DRAM1, DST, DTX4, DUSP4, DUSP5, DUSP6, ECM1, EDIL3, EFHD2, EHBP1L1, EHF, ELF3, ELF4, ELOVL6, EMILIN2, EMP3, ENDOD1, ENTPD1, EPHA4, EPHB3, EPHX4,
EPS8, EPSTI1, ERBB3, EREG, ERP27, ETHE1, ETV1, ETV4, ETV5, EVA1A, F5, FAM20A, FAM47E, FAM47E-STBD1, FAP, FAS, FAXC, FCER1A, FCER1G, FCGR2A, FCGR2B, FCGR2C, FGF1, FGFBP1, FGR,
FHOD1, FJX1, FLNA, FLRT3, FN1, FNDC4, FOSL1, FOXQ1, FPR1, FPR2, FPR3, FRMD3, FRMD5, FXYD5, G0S2, GABBR2, GABRB2, GALE, GALNT7, GAP43, GAS2L3, GBP1, GBP2, GBP3, GDF15,
GGCT, GJB3, GLDN, GLIPR1, GLT1D1, GNB4, GOLT1A, GPR161, GRB7, HACD1, HAS2, HAVCR2, HBEGF, HCK, HDAC9, HES6, HEY2, HIP1, HLA-DQB1, HLA-DQB2, HLA-DRA, HMGA2, HMMR, HMOX1, HPCAL4,
HPGDS, HPSE, HRH1, HRK, ICAM4, IER5L, IFI30, IGF2BP2, IGFBP6, IGFL2, IGFL3, IGFL4, IGSF1, IGSF3, IL17RD, IL18, IL18R1, IL1R2, IL1RAP, IL1RN, IL33R, IL7R, INHBA, IRAK2, IRX2,
ITGA2, ITGA3, ITGAM, ITGB2, ITGB4, IVL, JAK3, JAML, KCNJ2, KCNN4, KCNQ3, KDELR3, KISS1R, KLHDC8A, KLK10, KLK7, KRT15, KRT17, KRT19, KRT80, KYNU, LAIR1, LAIR2, LAMB3, LAMC2,
LAMP3, LAMP5, LCN2, LCP2, LDLR, LEMD1, LGALS1, LGALS3, LGALS9, LGALS9B, LGALS9C, LIPH, LOX, LOXL1, LOXL2, LPAR5, LPL, LRG1, LRP4, LRRK2, LRRN1, LST1, LTBP1, LY6E, LY86,
LY96, LYZ, MACC1, MACROD2, MAD2L1, MAFF, MAMLD1, MAP2, MAP3K6, MARCO, MCEMP1, MCTP1, MCUB, MDK, MECOM, MELK, MET, MFAP2, MFGE8, MGAT3, MICAL1, MICAL2, MLLT11, MMP12, MMP16,
MMP7, MNDA, MPZL2, MRC1, MRC2, MSR1, MTHFD2, MUC1, MUC20, MVP, MYO1G, NAB2, NABP1, NAPSA, NCF2, NCOA7, NDC80, NEK6, NELL2, NEURL1B, NFE2L3, NGEF, NHSL2, NKAIN4, NMU,
NOD1, NOX4, NPC1, NPTXR, NRCAM, NRK, NRP2, NT5E, NUSAP1, OGFRL1, OLR1, OPCML, OSBPL10, OSMR, PCDHB2, PCSK1N, PCSK2, PDE5A, PDE9A, PDLIM4, PDZK1IP1, PELI1, PGM2L1, PHF19, PHLDA2,
PHLDA3, PKIB, PLAG1, PLAU, PLAUR, PLK2, PLP2, PLPP2, PLXNC1, PMAIP1, PNP, POSTN, PPBP, PRICKLE1, PRMT8, PROS1, PRR15, PRSS1, PRSS2, PRSS23, PRSS3, PRSS3P2, PSD3, PSG1, PSG3,
PSG4, PSG6, PSG7, PSG8, PSG9, PTGS2, PTP4A3, PTPRE, PXDN, PYHIN1, QPCT, RAB27A, RAB27B, RAB7B, RAC2, RGS1, RGS4, RPS24, RRM2, RUNX2, RXRG, RYR1, S100A11, S100A2, S100A4,
S100A6, S100A8, S100A9, S100B, SAMD4A, SCEL, SCG5, SCN1B, SDC3, SDC4, SDK1, SDR16C5, SEL1L2, SEL1L3, SELP, SELPLG, SERINC2, SERPINA1, SFN, SFTA2, SFTPB, SHC3, SHISA6, SHROOM4, SIGLEC15,
SIPA1L2, SLA, SLAMF8, SLC20A1, SLC27A6, SLC34A2, SLC6A14, SLFN5, SLIT1, SLITRK4, SLPI, SNX10, SNX22, SOX4, SPATA18, SPINT1, SPOCK1, SPOCK2, SPP1, SPRY4, SREBF1, SRPX2, ST6GALNAC5, ST8SIA4, STAC,
STAT4, STEAP4, STK26, STK32A, SUSD1, SYT1, SYT12, SYTL1, SYTL2, SYTL5, TACSTD2, TBC1D2, TENM1, TESC, TFPI2, TGFA, TGFB1, TGFBI, TGM2, THBS1, THRSP, TIAM1, TIMP1, TLR2, TM4SF4,
TMC6, TMC8, TMEM100, TMEM108, TMEM117, TMEM154, TMEM163, TMEM176A, TMEM176B, TMEM200A, TMEM71, TMEM79, TMPRSS4, TMPRSS6, TMT1B, TNFAIP6, TNFRSF10A, TNFRSF10B, TNFRSF10C, TNFRSF10D, TNFRSF12A, TNFRSF21, TNFSF15, TNFSF4, TNIK,
TOP2A, TP63, TPRG1, TRDV3, TREM1, TREM2, TRIM29, TRIM36, TRIM47, TTC39A, TUSC3, TYMS, TYROBP, UHRF1, ULBP1, ULBP2, ULBP3, UNC5CL, UPP1, VASN, VCAN, VSIG4, VSTM2L, VWA1, XKRX,
XPR1, YME1L1, ZCCHC12, ZCCHC18, ZFP36L1, ZMAT3
